GO term: laminin-311 trimer
Species: Gallus gallus
Database: Gene Ontology annotations
Description: A laminin complex composed of alpha3, beta1 and gamma1 polypeptide chains.
Identifier: GO:0005611
Synonyms: laminin-311 complex; laminin-6 complex; laminin-6A complex
Parent terms: is a laminin trimer
Aspect: cellular component
Evidence codes: IEA electronic annotation

Genes annotated directly (2):
- LAMB1 (laminin subunit beta 1): part of, IEA
- LOC101748153 (laminin subunit beta-2-like): part of, IEA
